microRNA set: regulation of G-protein activated inward rectifier potassium channel activity (GO:1900128)
Species: Mus musculus
Database: miEAA, GO Annotations indirect mature

microRNAs (6):
mmu-miR-383-5p mmu-miR-466d-5p mmu-miR-466i-5p mmu-miR-466k mmu-miR-466l-5p mmu-miR-5123
